Transcription factor: SOX9 (SRY-box transcription factor 9)
Species: Homo sapiens
Database: ChEA3 tissue library, all tissues
Content: genes co-expressed with the factor in samples of this tissue

Co-expressed genes (300):
JUN, QKI, FABP7, SOX2, FGFBP3, NCAN, SHISA3, MIR9-1HG, HSP90AA1, ZFP36L1, NPAS3, POU3F3, HES1, ID4, C2orf72, PTPRZ1, HSPA1A, NTN1, SALL3, FGFR3, LIPG, POU3F4, ATP1B2, PEG3, CADM4,
SLC1A3, ITGB8, KIF1B, PTCH1, COL27A1, SNCAIP, EGR1, SPARCL1, SPAG9, DTX4, PTN, RP11-533K11.1, ANKRD20A1, DDR1, SEZ6L, JAM2, ELOVL2, RFX4, EDNRB, SCN1A, HSPE1, DCLK2, SERPINA5, ABAT, FOXG1,
CSPG5, AC018638.1, L3MBTL2, RGMA, ABHD17C, HES5, SYT11, PCDHGC3, FAM181B, SOX1, TTYH1, BPIFB2, GPM6B, IRX2, CTD-2015B23.2, WSCD1, NTRK2, SLC6A11, ADCYAP1R1, LUZP2, SALL1, AGT, RP3-419C19.3, DBX2, EFNA1,
GPT2, RHOB, CTD-2124B8.2, GOLM1, WWC1, TFAP2C, PON2, SEMA4G, PLXNB1, LRP4, GLI3, SEMA5B, MN1, GS1-309P15.4, SCRG1, ARHGAP21, DTNA, BTNL2, EFNB2, WIPF2, CTNND2, PLPP3, GRM3, HSPH1, HEY1,
TTYH3, CDON, VEPH1, LRIG1, SCRN1, MEGF10, SOX21, DZIP1, ILDR2, ANKRD36C, FAT3, ARHGAP5, PTPRK, ITIH2, VCAM1, ARNT2, HNRNPA1P71, TCIM, MARCKSL1, HSPA1B, PRAG1, PFN4, FMNL2, FGFR2, TRIL,
KCNJ10, CCT7P1, FKRP, CTNND1, CTRC, ITGA2, CHST3, CCN1, H1-0, ANKRD20A2P, SLCO1C1, NEDD9, IGFBP1, MPDZ, NKD1, ARC, SERPINA3, FUT9, ZBTB20, HIPK2, AFDN, MSI2, MLF1, ETV5, SNRPCP6,
CDO1, NFIX, POU3F2, PCGF2, DNAJB4, TM4SF1, AC011530.4, OBSL1, RAP2B, MAP3K19, MATN3, EPHB2, TMPRSS11F, ATP1A2, CFI, LRRC4C, VANGL2, JAG1, KAZN, NPAS2, NR2F1, CLIP2, ACSS3, CORO2B, DAG1,
ETV1, ZNRF3, PDCD5P1, TRIB2, EN2, B4GALNT4, TMEM170A, PHLPP1, GPC3, NLGN2, CDC42EP4, SRGAP3, PHLDA1, SMOC1, CHDH, RFTN2, COL4A5, AHSG, DYNC1LI2, PTGFRN, DCLK1, DOK5, SMARCA1, SHROOM3, CNTFR,
KLHDC8A, PTPRD, RELN, SHANK2, MTSS2, MNS1, DNAJB1, PDCL3P6, FAM168A, IRS1, DIPK1C, GLUD1, TAAR5, NLGN3, GMCL2, GDPD2, CREB5, TATDN2P1, MARCKS, CEP104, CTC-273B12.7, TJAP1, IRAK1BP1, TMCC1, RP11-20L24.1,
ADAMTS3, MLC1, DHRS2, ADGRG1, NEO1, FIBIN, ACSL3, ZMIZ1, ALDH7A1P1, PHYHIPL, BCAN, SERPIND1, LHFPL6, FABP5, RP11-1018J11.1, ADGRB3, TSPAN11, FOXP4, CRYAB, APOB, FZD8, MAML2, LRATD2, EPN2, ASGR1,
GPC1, HLF, F5, ATP13A4, SH3BP4, PTPRA, ATRN, HMGCS1, SLC35F1, GTF2IP1, SLC15A2, SETBP1, SEPTIN11, PMP2, FAM110D, PHB1P5, CA12, FNDC3B, DUSP9, AP000343.1, TRIM9, SEPTIN2, CASK, THRA, VEZF1,
VEGFA, OR2A4, TNC, SPATS2L, SDC3, ROBO1, DOCK7, SPIRE1, SOX5, TRIM75, ADGRV1, IGDCC4, LRP6, BOC, CNPY1, RRBP1, AGAP1, EHBP1, JUND, ENAH, NOTUM, SOWAHC, AC007919.19, KIAA1549L, PXDC1
